Cronobacter turicensis z3032: curated Gene Ontology annotations
Source: UniProt-GOA
Evidence codes: ISS sequence or structural similarity

magnesium ion binding (molecular function, GO:0000287)
- Ctu_1p00430 (D-galactonate dehydratase family member Ctu_1p00430): enables, ISS
